Compound: rolipram
Species: Homo sapiens
Database: DSigDB
Evidence: Therapeutic Target Database

Inhibitor (4):
- PDE4A (phosphodiesterase 4A)
- PDE4B (phosphodiesterase 4B)
- PDE4D (phosphodiesterase 4D)
- PDE5A (phosphodiesterase 5A)
